# WEE1 (WEE1 G2 checkpoint kinase)

Organism: Homo sapiens
Source: KEA3, mentha library
Content: binding partners from mentha

Interacting proteins (44):
- XPO1 (exportin 1)
- WDFY3 (WD repeat and FYVE domain containing 3)
- RUSC2 (RUN and SH3 domain containing 2)
- BTRC (beta-transducin repeat containing E3 ubiquitin protein ligase)
- SFN (stratifin)
- FBXW11 (F-box and WD repeat domain containing 11)
- PIN1 (peptidylprolyl cis/trans isomerase, NIMA-interacting 1)
- CEP350 (centrosomal protein 350)
- CDK1 (cyclin dependent kinase 1)
- SPTBN1 (spectrin beta, non-erythrocytic 1)
- YEATS4 (YEATS domain containing 4)
- YWHAB (tyrosine 3-monooxygenase/tryptophan 5-monooxygenase activation protein beta)
- CNBP (CCHC-type zinc finger nucleic acid binding protein)
- CSNK2A1 (casein kinase 2 alpha 1)
- BRSK2 (BR serine/threonine kinase 2)
- CBY1 (chibby 1, beta catenin antagonist)
- CCNYL1 (cyclin Y like 1)
- NEDD4 (NEDD4 E3 ubiquitin protein ligase)
- CRK (CRK proto-oncogene, adaptor protein)
- PAXIP1 (PAX interacting protein 1)
- CDCA3 (cell division cycle associated 3)
- CSNK2B (casein kinase 2 beta)
- ARRB2 (arrestin beta 2)
- NUP160 (nucleoporin 160)
- MCM4 (minichromosome maintenance complex component 4)
- KCTD3 (potassium channel tetramerization domain containing 3)
- YWHAQ (tyrosine 3-monooxygenase/tryptophan 5-monooxygenase activation protein theta)
- YWHAG (tyrosine 3-monooxygenase/tryptophan 5-monooxygenase activation protein gamma)
- BRPF3 (bromodomain and PHD finger containing 3)
- YWHAZ (tyrosine 3-monooxygenase/tryptophan 5-monooxygenase activation protein zeta)
- KIF13B (kinesin family member 13B)
- SPAG9 (sperm associated antigen 9)
- EEF2 (eukaryotic translation elongation factor 2)
- SKP2 (S-phase kinase associated protein 2)
- CGN (cingulin)
- DENND4C (DENN domain containing 4C)
- MUS81 (MUS81 structure-specific endonuclease subunit)
- BCR (BCR activator of RhoGEF and GTPase)
- CSNK1A1 (casein kinase 1 alpha 1)
- USP15 (ubiquitin specific peptidase 15)
- NEK6 (NIMA related kinase 6)
- MCM2 (minichromosome maintenance complex component 2)
- PCBP1 (poly(rC) binding protein 1)
- PLK1 (polo like kinase 1)
